Gene set: RNA metabolic process (GO:0016070)
Species: Caenorhabditis elegans
Database: WormEnrichr library Coexpression Predicted GO Biological Process 2018
Set type: genes predicted for the term from their co-expression with genes already linked to it

Genes (48):
npp-15, rcor-1, cyk-4, dna-2, nmy-2, polq-1, hsr-9, isw-1, pig-1, sin-3, ani-1, mre-11, him-1, ztf-8, msh-6, klp-19, lin-54, mes-4, gon-4, hcp-1, ctf-4, chk-1, pold-1, dog-1, cku-70,
smgl-2, dscc-1, cdt-2, K12D12.5, mut-7, tim-1, npp-10, smc-4, scc-1, plk-1, nop-1, icp-1, aspm-1, orc-1, lex-1, fcd-2, zyg-9, rsa-2, rga-3, hira-1, wee-1.3, apc-1, rod-1
